GO term: cell morphogenesis involved in conjugation with cellular fusion
Species: Saccharomyces cerevisiae S288C
Database: Gene Ontology annotations
Description: The change in form (cell shape and size) that occurs during sexual reproduction in order to facilitate direct contact between the compatible mating types in organisms that undergo conjugation cellular fusion.
Identifier: GO:0000753
Parent terms: is a cell morphogenesis; part of conjugation with cellular fusion
Aspect: biological process
Evidence codes: IGI genetic interaction; IMP mutant phenotype

Genes annotated directly (10):
- HUB1 (ubiquitin-like protein HUB1): involved in, IMP PMID:11923536
- HBT1 (Hbt1p): involved in, IMP PMID:11923536
- PEA2 (Pea2p): involved in, IMP PMID:8013906; IMP PMID:8909546
- SPO14 (phospholipase D): involved in, IMP PMID:12702348; IGI with STE20 PMID:18036176; IGI with CDC42 PMID:18036176
- AFR1 (Afr1p): involved in, IMP PMID:18552279; IMP PMID:8413281
- FIG1 (Fig1p): involved in, IMP PMID:9456310
- FIG2 (Fig2p): involved in, IMP PMID:9456310
- SPA2 (Spa2p): involved in, IMP PMID:8013906; IMP PMID:8909546
- MDY2 (Mdy2p): involved in, IMP PMID:16390866
- BEM1 (phosphatidylinositol-3-phosphate-binding protein BEM1): involved in, IMP PMID:10087263
